Organism: Homo sapiens
Source: ChEA3 tissue library, muscle
Content: genes co-expressed with the factor in samples of this tissue

Co-expressed genes (300):
KLK2, SPDEF, CRISP3, ACP3, FOXA1, LRRC26, C1orf116, TRGV9, GRXCR2, AMACR, RP11-810H18.1, KCNQ3, CWH43, KCNQ2, NR0B1, KLK3, KLK4, IGDCC3, HOXB13, FERD3L, FAM163B, CRHBP, SALL4, STK35, GFRA3,
BIK, LTB, REN, PRAC1, LIN28A, ELFN1, TLX1, SALL3, GATA2, COL23A1, SERPINI1, PAX2, KDR, PHF21B, KIF5C, FOXP4, TRPM8, CELSR3, TRIM71, SP6, TSPAN18, BST2, SLC45A3, UNC5A, CNTNAP2,
SHOX2, DSC2, CYB5A, LIN28B, SLC39A2, PRMT2IP, ZFP36L1, SELENOV, RP11-420K14.3, TESC, TDO2, EFNA2, CREB3L4, LIMD2, LAMC3, IL4I1, ADORA2A, SHISAL2B, BATF, CTD-2126E3.5, EDN2, CRIPTOP7, WDR86, IGLON5, SLC32A1,
GJB1, EVX2, MSX1, MAD2L2, SSC4D, KIF26A, CCNB1IP1, PLPPR5, CPA1, GNG7, F2RL1, JPH3, PELI1, FREM1, PMEPA1, MCHR1, MCCC2, TVP23C-CDRT4, SALL1, HTR1E, TRAFD1, TTLL8, TBXT, RP11-44I10.5, VANGL2,
SEPTIN6, TAF7, PRR35, DNMT3B, NUAK2, KCNMB4, NR6A1, BAIAP3, TLE3, CFAP77, GAD1, CAMK1G, LRRC4B, EBF4, CBX1, WBP11, VSNL1, URAD, PNCK, UNC5C, ENTREP2, SULT1C4, GULP1, EFNB3, RP4-673D20.5,
ALDOC, LINGO1, NECAB2, BNIP3P9, SORD, CDK18, MARCHF5, TMEM141, RYBP, RASSF5, RP11-34P13.15, CRY1, C20orf96, COL4A6, SEMA4B, GNG8, MARK2, GATA3, DLL3, PRTG, GPR19, FIGNL2, BAMBI, RCOR1, DSG2,
MSANTD3-TMEFF1, RP11-736N17.11, SH3BP1, CDX2, HOXD12, ZNF697, XRCC1, RP11-98L5.4, LINGO2, HOXB8, C1orf52, NINL, MAD2L1BP, EPOP, RAB19, GATA6, COL26A1, KRTAP5-3, HAND1, RPL29P19, ZNF467, NR5A1, NTAQ1, OR2H2, TNN,
ARSL, BLMH, ETS1, SLC22A2, NUFIP1, OPCML, TIFA, SLITRK3, CDH10, KIAA1191, TMEFF1, TMEM200C, GADD45G, MDK, FOXA3, MYO6, EVX1, PINX1, IGFBP3, NRG3, BMF, RAP1GAP, RP11-144A16.3, LEF1, C19orf84,
MEIS3P2, GNAO1, HIC2, DNAAF11P1, EFNA4, CNTFR, EFNA3, ADCY8, PCDHB15, MACROH2A2, SINHCAF, KRTAP5-5, TFAP2C, HOXA1, LPCAT4, UGT3A2, RELB, SHC2, CTNNBL1, TMEM69, UTP3, DNAAF2, IST1, SNAI1, RP11-265D20.1,
CHSY1, ATP1B2, SMNDC1, ANP32A, CCNJ, STRAP, OTUB1, HSDL1, CABLES2, VSIG10L, TMEM88, NCOR1P3, SPIN4, MMP28, OR5AO1P, PRR36, AC078899.4, ZSCAN10, ZIC3, ACTMAP, NFKBIE, ENOPH1, CACNA1G, TNFAIP2, PIGU,
METAP1, STX3, PDZD4, SEPTIN3, CRB2, RTN4RL1, RAB20, ZNF726, CMAS, GNL3LP1, SEC61A2, APCDD1, TRGC2, RP1-169I5.4, PFDN2, MATCAP1, BCL2L12, STIP1, DUSP8, IGF2BP1, KIAA0319, FAM222B, LHX3, TENM4, REM2,
CCNJL, FAM163A, KDM5B, AC009014.3, TOMM34, PIP4P2, LHX8, MRPL10, RP11-757F18.3, FGF11, HOXB2, SPINDOC, LRRC75B, TAB2, USB1, E2F5, RNF44, CIAPIN1, ACVR1B, BTG3, ARPC5L, EBI3, FAM241B, KCNIP4, FAM171A1

Transcription factor: NKX3-1 (NK3 homeobox 1)
